1-alkylglycerophosphocholine O-acetyltransferase activity
Rattus norvegicus, Gene Ontology annotations

Catalysis of the reaction: 1-alkyl-sn-glycero-3-phosphocholine + acetyl-CoA = 1-alkyl-2-acetyl-sn-glycero-3-phosphocholine + CoA.

Identifier: GO:0047192
Parent terms: is a O-acetyltransferase activity
Aspect: molecular function
Evidence codes: IEA electronic annotation; ISO sequence orthology; ISS sequence or structural similarity

Genes annotated directly (3):
- Lpcat1 (lysophosphatidylcholine acyltransferase 1): enables, IEA; ISS; ISO
- Lpcat2 (lysophosphatidylcholine acyltransferase 2): enables, IEA; ISS; ISO
- Lpcat4 (lysophosphatidylcholine acyltransferase 4): enables, ISO
